pmk-1
Caenorhabditis elegans, WormEnrichr library PPI Hubs BioGRID 2018

Set type: interaction partners of the named gene

Genes (22):
- ogt-1 (UDP-N-acetylglucosamine--peptide N-acetylglucosaminyltransferase;protein O-GlcNAc transferase)
- ebp-3 (EB1 C-terminal domain-containing protein)
- tag-196 (Cathepsin F)
- grl-15 (Ground-like domain-containing protein)
- farl-11 (DUF3402 domain-containing protein;Far11/STRP C-terminal domain-containing protein)
- gsy-1 (Glycogen)
- pal-1 (Homeobox protein pal-1)
- F54D5.7 (putative glutaryl-CoA dehydrogenase, mitochondrial)
- rskn-2 (Putative ribosomal protein S6 kinase alpha-2;Ribosomal protein S6 kinase)
- csn-5 (COP9 signalosome complex subunit 5)
- nhr-4 (Nuclear hormone receptor family member nhr-4)
- mak-2 (MAP kinase-activated protein kinase mak-2)
- npp-9 (Nuclear Pore complex Protein)
- unc-43 (Calcium/calmodulin-dependent protein kinase II association-domain domain-containing protein;Calcium/calmodulin-dependent protein kinase type II)
- tin-44 (putative mitochondrial import inner membrane translocase subunit tin-44)
- sqst-1 (ZZ-type domain-containing protein)
- cky-1 (PAS domain-containing protein cky-1)
- mrpl-58 (Large ribosomal subunit protein mL62)
- thum-1 (THUMP domain-containing protein)
- act-1 (Actin-1)
- hpo-34 (Protein kinase domain-containing protein;ZM domain-containing protein)
- B0336.7 (THAP-type domain-containing protein)
